GO term: Rap protein signal transduction
Species: Canis lupus familiaris
Database: Gene Ontology annotations
Description: An intracellular signaling cassette in which a small monomeric GTPase of the Rap subfamily relays a signal.
Identifier: GO:0032486
Parent terms: is a small GTPase-mediated signal transduction
Aspect: biological process
Evidence codes: IBA biological aspect of ancestor; IEA electronic annotation; ISS sequence or structural similarity

Genes annotated directly (3):
- RAPGEF2 (Rap guanine nucleotide exchange factor 2): involved in, ISS; IBA
- RAPGEF3 (Rap guanine nucleotide exchange factor 3): involved in, IBA; IEA
- SGSM3 (small G protein signaling modulator 3): involved in, IEA

Genes annotated directly: involved in, IBA (5):
- A0A8I3P5Y4
- RAPGEF1 (Rap guanine nucleotide exchange factor 1)
- RAPGEF5 (Rap guanine nucleotide exchange factor 5)
- RAPGEF6 (Rap guanine nucleotide exchange factor 6)
- RAPGEFL1 (Rap guanine nucleotide exchange factor like 1)

Genes annotated directly: involved in, IEA; IBA (4):
RAP1A, RAP2A, RAP2B, RAP2C
